phosphatidylinositol-mediated signaling
Xenopus laevis, Gene Ontology annotations

The series of molecular signals in which a cell uses a phosphatidylinositol-mediated signaling to convert a signal into a response. Phosphatidylinositols include phosphatidylinositol (PtdIns) and its phosphorylated derivatives.

Identifier: GO:0048015
Synonyms: phosphatidylinositol-mediated signal transduction; phosphatidylinositol-mediated signalling; phosphoinositide-mediated signaling; phosphoinositide-mediated signalling
Parent terms: is a intracellular signal transduction
Aspect: biological process
Evidence codes: IEA electronic annotation

Genes annotated directly: acts upstream of or within, IEA (5):
- pik3ca.S (phosphatidylinositol-4,5-bisphosphate 3-kinase catalytic subunit alpha S homeolog)
- pik3c2a.S (phosphatidylinositol-4-phosphate 3-kinase catalytic subunit type 2 alpha S homeolog)
- pik3cb.L (phosphatidylinositol-4,5-bisphosphate 3-kinase catalytic subunit beta L homeolog)
- pik3c2a.L (phosphatidylinositol-4-phosphate 3-kinase catalytic subunit type 2 alpha L homeolog)
- pik3cg.S (phosphatidylinositol-4,5-bisphosphate 3-kinase catalytic subunit gamma S homeolog)
